GO term: all-trans-retinol dehydrogenase (NADP+) activity
Species: Macaca mulatta
Database: Gene Ontology annotations
Description: Catalysis of the reaction: all-trans-retinol + NADP+ = all-trans-retinal + NADPH + H+.
Identifier: GO:0052650
Synonyms: NADP-retinol dehydrogenase activity
Parent terms: is a alcohol dehydrogenase (NADP+) activity
Aspect: molecular function
Evidence codes: IBA biological aspect of ancestor; IEA electronic annotation

Genes annotated directly (5):
- DHRS7 (dehydrogenase/reductase 7): enables, IBA; IEA
- LOC722798: enables, IBA; IEA
- RDH11 (retinol dehydrogenase 11): enables, IEA; IBA
- RDH12 (retinol dehydrogenase 12): enables, IBA; IEA
- RDH13 (retinol dehydrogenase 13): enables, IEA; IBA

Genes annotated directly: enables, IEA (6):
- DHRS3 (dehydrogenase/reductase 3)
- LOC106996453 (aldo-keto reductase family 1 member B10)
- LOC713150 (aldo-keto reductase family 1 member B10)
- RDH10 (retinol dehydrogenase 10)
- RDH14 (retinol dehydrogenase 14)
- RDH8 (retinol dehydrogenase 8)
